Organism: Homo sapiens
Source: TransmiR v3, ChIP-seq

Level 1: binding at a predicted promoter (1):
hsa-mir-12136

Transcription factor: ZNF347 (zinc finger protein 347)
